Disease: retinitis pigmentosa 80
Species: Homo sapiens
Database: GenCC gene-disease validity submissions
Identifier: MONDO:0054708

Genes (1):
- IFT140 (intraflagellar transport 140): strong (autosomal recessive, Labcorp Genetics (formerly Invitae)) PMID:26216056 PMID:26968735
